Organism: Gallus gallus
Source: Gene Ontology annotations
Aspect: biological process
Evidence codes: IEA electronic annotation

Genes annotated directly (3):
- IL17RA (interleukin 17 receptor A): involved in, IEA
- NOTCH1 (notch 1): involved in, IEA
- STAT3 (signal transducer and activator of transcription 3): involved in, IEA

Further genes annotated to more specific terms (3):
- ENTPD7 (ectonucleoside triphosphate diphosphohydrolase 7)
- IRF4 (interferon regulatory factor 4)
- NFKBIZ (NFKB inhibitor zeta)

GO term: T-helper 17 type immune response
An immune response which is associated with resistance to intracellular bacteria with a key role in inflammation and tissue injury. This immune response is associated with pathological autoimmune conditions such as multiple sclerosis, arthritis and psoriasis which is typically orchestrated by the production of particular cytokines by T-helper 17 cells, most notably interleukin-17, IL-21 and IL-22.
Identifier: GO:0072538
Synonyms: Th17 immune response
Parent terms: is a adaptive immune response based on somatic recombination of immune receptors built from immunoglobulin superfamily domains
Child terms with annotated genes: T-helper 17 cell differentiation (3)
